Organism: Mus musculus
Source: miEAA, Cellular miRNAome Highly expressed mature

microRNAs (13):
mmu-let-7c-5p, mmu-miR-100-5p, mmu-miR-10a-5p, mmu-miR-127-3p, mmu-miR-143-3p, mmu-miR-191-5p, mmu-miR-21a-5p, mmu-miR-22-3p, mmu-miR-222-3p, mmu-miR-26a-5p, mmu-miR-27a-3p, mmu-miR-30a-5p, mmu-miR-92a-3p

microRNA set: Highly expressed in Fibroblast lung
